GO term: TRAPPII protein complex
Species: Caenorhabditis elegans
Database: Gene Ontology annotations
Description: A complex that mediates intra-Golgi traffic, Golgi exit, endosome-to-Golgi traffic, and the trafficking of autophagy proteins from Golgi to the phagophore assembly site. Binds to a component of the COPI coat. In yeast it includes the following subunits: Bet3 (as homodimer), Bet5, Tca17, Trs20, Trs23, Trs31, Trs33, Trs65, Trs120, Trs130. The whole complex is thought to dimerize with itself.
Identifier: GO:1990071
Parent terms: is a TRAPP complex; part of endosome; part of Golgi apparatus
Aspect: cellular component
Evidence codes: IBA biological aspect of ancestor; IEA electronic annotation

Genes annotated directly (1):
- trpp-10 (Trafficking protein particle complex subunit 10;Trafficking protein particle complex subunit TRAPPC10/Trs130 N-terminal domain-containing protein): part of, IEA; IBA

Genes annotated directly: part of, IBA (5):
- T10F2.5 (Trafficking protein particle complex subunit 2-like protein)
- trpp-1 (Trafficking protein particle complex subunit)
- trpp-9 (Trafficking protein particle complex subunit 9)
- sedl-1 (putative trafficking protein particle complex subunit 2)
- trpp-5 (Trafficking protein particle complex subunit 5)
